TEX13B (Homo sapiens): relations recorded in curated interaction databases

TEX13B interacts with ARID1A (BioGRID) [PMID 33961781]; ARID1B (BioGRID) [PMID 33961781]; ARID2 (BioGRID) [PMID 33961781]; CRLF2 (BioGRID) [PMID 33961781]; DPF1 (BioGRID) [PMID 33961781]; DPF2 (BioGRID) [PMID 33961781]; DPF3 (BioGRID) [PMID 33961781]; HPCAL4 (IntAct/BioGRID) [PMID 32296183]; INTS3 (BioGRID) [PMID 33961781]; SMARCB1 (BioGRID) [PMID 33961781]; SMARCC1 (BioGRID) [PMID 33961781]; SMARCC2 (BioGRID) [PMID 33961781]; SMARCD1 (BioGRID) [PMID 33961781]; SMARCD2 (BioGRID) [PMID 33961781]; SMARCD3 (BioGRID) [PMID 33961781]; SMARCE1 (BioGRID) [PMID 33961781]; TEX13A (BioGRID) [PMID 33961781]; THTPA (BioGRID) [PMID 33961781]; VSNL1 (IntAct/BioGRID) [PMID 32296183].